# PD224393

Organism: Homo sapiens
Source: Probes & Drugs

Targets (6):
- JAK3 (Janus kinase 3): covalent; biochemical pActivity 7.25
- MAP2K4 (mitogen-activated protein kinase kinase 4): covalent
- MAPK1 (mitogen-activated protein kinase 1): covalent
- BTK (Bruton tyrosine kinase): covalent
- MELK (maternal embryonic leucine zipper kinase): covalent
- RPS6KA3 (ribosomal protein S6 kinase A3): covalent; biochemical pActivity 6.4
